Organism: Mus musculus
Source: Gene Ontology annotations
Aspect: biological process
Evidence codes: IBA biological aspect of ancestor; IDA direct assay; IEA electronic annotation; IGI genetic interaction; IMP mutant phenotype

Genes annotated directly (3):
- Adrb1 (adrenergic receptor, beta 1): acts upstream of or within, IGI with Adrb2 PMID:10358009; IMP PMID:10358009; IGI with Adrb2 PMID:11641423; IMP PMID:11641423 | involved in, IBA; IEA
- Adrb2 (adrenergic receptor, beta 2): acts upstream of or within, IGI with Adrb1 PMID:10358009; IMP PMID:10358009; IGI with Adrb1 PMID:11641423 | involved in, IBA; IEA
- Adrb3 (adrenergic receptor, beta 3): acts upstream of or within, IDA PMID:10358009 | involved in, IBA

GO term: norepinephrine-epinephrine-mediated vasodilation involved in regulation of systemic arterial blood pressure
A process that results in an increase in the diameter of an artery during the norepinephrine-epinephrine response to blood pressure change.
Identifier: GO:0002025
Synonyms: noradrenaline-adrenaline vasodilation involved in regulation of blood pressure; norepinephrine-epinephrine vasodilation during blood pressure regulation; vasodilation by norepinephrine-epinephrine involved in regulation of systemic arterial blood pressure
Parent terms: is a negative regulation of systemic arterial blood pressure; is a vasodilation; part of regulation of systemic arterial blood pressure by norepinephrine-epinephrine
